Organism: Homo sapiens
Source: DisGeNET, all sources
Class: Disease or Syndrome

Score 0.3 or more (5):
CHRM3, INS, TIMP3, VIP, RASSF1

Score 0.1 to 0.3 (5):
- FGF2 (fibroblast growth factor 2)
- RGS2 (regulator of G protein signaling 2)
- RGS3 (regulator of G protein signaling 3)
- RGS4 (regulator of G protein signaling 4)
- SLC18A3 (solute carrier family 18 member A3)

Score below 0.1, mostly text-mined (14):
TRPV1, AMBP, AVP, BDNF, C1QBP, CAV3, GSTP1, HIF1A, CXCL8, MT3, NGF, PTGER3, LRIG2, TRPM8

Disease: Urinary Bladder Diseases
UMLS: C0005686
